Organism: Homo sapiens
Source: Enrichr library GeDiPNet 2023
Set type: genes associated with a disease
Resource: http://gedipnet.bicnirrh.res.in/

Genes (336):
KDR, MSH5-SAPCD1, KSR2, KCNJ4, LATS1, EPHA3, B2M, LMNA, SCYL2, RRS1, LDB2, ERICH6B, MTAP, TPI1, NEK1, ATXN2, TK1, LMCD1-AS1, RPSA, SGK2, STRBP, GIPC2, EIF3E, CDK4, WNK1,
SFN, SLC15A2, FBXW7, SLC19A1, MIR497, TAF1L, APOM, TERT, ALK, PTPN11, BABAM1, MAP3K8, TNK2, CDKN2A, IRAK2, RPL18P11, GAPDH, GUCY2F, MSH3, LINC01891, MIR362, SNORD22, NOTCH4, CHRNA3, DNAJB4,
GNG11, BRAF, TRIM31, CREBBP, ALB, NTRK2, TP63, DOT1L, PRKDC, RALY, PIGN, FAM13A, HMGB2, IPO5, RNLS, DCTN4, WHR1, RPS6KC1, HRAS, RPL36A, FASN, RRM1, SLK, IRF4, PIK3CA,
FOXP4-AS1, MSH6, HLA-A, CYP21A2, BAP1, PPAN, SLC4A4, OGG1, SRM, GART, SOS1, ERBB2, GNAS, KPNA2, USHBP1, HLA-DQA2, IPO4, SMARCC1, EIF2B4, NUCLEOLIN, LINC00243, AKT1, HK1, GOLM1, RCL1,
TYMS, ERN1, ALDOA, GNPNAT1, ACVR1B, LINC01828, CASP8, RNF39, SOD2, NRG1, MS4A1, RAF1, MNX1-AS1, IMPDH2, C1D, NRAS, POLR1HASP, IDH1, NOP56, CHRNB4, ATM, MIR130A, LINC01829, MIGA1, MIR345,
HK2, EPHA5, EP300, SFTA2, PVT1, MRPL12, LINC00824, POLR1H, RANGRF, CFB, FGFR2, FGFR3, ALOX12B, TTN, SNRPG, TOMM40, ATP5PD, CDKN2B-AS1, HCG18, MAP3K15, EGFR-AS1, FBL, CMTR2, BTNL2, ENO1,
EIF2AK2, RPL13A, MYC, RAD51B, ERCC1, SYNGR2, MPZL3, CAMK4, CDKN2B, HSPB1, MUC5B, RASA1, PPP2R1B, SLC4A7, HSD17B10, HYKK, FASTK, FASLG, UCK2, APOA1, PRKN, EIF2B5, FOXO3, NPM1, KCNH1,
GAR1, PLK2, CYP2A13, STK39, AURKC, SH2B3, ARAF, PPP3CA, PABPC4, TNK1, MIR144, CLPTM1L, MLH1, NAA10, HCG9, HELLS, VAV1, NAF1, INSRR, TIMM10, APC, CAPG, CSRP3, NOP58, SLC67A1,
HNRNPA1, U2AF1, IREB2, GABBR1, XRCC5, RHOA, ROS1, PSAT1, JUNB, MYO18B, ACTR2, PRKD2, NFE2L2, ALDH18A1, HLA-B, LATS2, DCBLD1, MIR19A, XRCC6, SMAD4, ABCF1, KEAP1, NPM3, CDK12, ARG1,
FGF7, RPS6KA6, RAB31, CASC11, ANP32A, EML4, TUBA1C, TEKT5, APOBEC3B, MORF4L1, MAPK14, PSKH2, MRPS5, CSNK1E, TERC, TRIM33, EPHB1, VTI1A, ANXA5, EGFR, AHR, SATB1, CYP2A6, SUCLG2, TNXB,
IRF1, LINC01414, LMNB1, NEK10, EPHA8, EIF2AK1, MOS, C2, AK5, RASSF3, CABLES1, TSBP1, MSH5, TOP2A, GBA1LP, DNMT3A, AHCY, AQP4, POLR1D, RPL27A, ACSL4, RPL10A, DDR2, IRAK1, TAOK3,
BAZ1A, SFTPA2, APEX1, TF, MUCL3, STK11, EIF2B1, GRWD1, RFC4, CCT5, GALK2, TP53, TTF1, MAP2K1, RRM2, FKBP11, SFXN1, MPZL2, ATR, MTX1, SFTPC, PCBD1, TSBP1-AS1, ALOX5, FRY,
BRCA2, LDHA, NTRK3, KRT8, CHRNA5, KLF5, ULK1, H2BC4, TNFSF10, TCF19, HLA-DQA1, FGFR4, LINC02392, BZW2, PPP1R18, FAM227B, ERP29, PPP2R1A, KRAS, ERCC6, FLT1, LMTK1, ANXA1, ARHGAP35, PAK5,
ADAMTS7, SRR, BPTF, NUDT21, HCG17, SHMT1, TRPM6, SOX2, CTNNB1, HNF1B, XPC

Set: Lung Adenocarcinoma
